positive regulation of protein polyubiquitination
Canis lupus familiaris, Gene Ontology annotations

Any process that activates or increases the frequency, rate or extent of protein polyubiquitination.

Identifier: GO:1902916
Synonyms: positive regulation of protein polyubiquitinylation; positive regulation of protein polyubiquitylation; up regulation of protein polyubiquitination; up regulation of protein polyubiquitinylation; up regulation of protein polyubiquitylation; up-regulation of protein polyubiquitination
Parent terms: is a positive regulation of protein ubiquitination; is a regulation of protein polyubiquitination
Regulates: positively regulates protein polyubiquitination
Child terms with annotated genes: positive regulation of protein K63-linked ubiquitination (7); positive regulation of protein K48-linked ubiquitination (2); positive regulation of protein linear polyubiquitination (1)
Aspect: biological process
Evidence codes: IEA electronic annotation

Genes annotated directly (2):
- MARCHF7 (membrane associated ring-CH-type finger 7): involved in, IEA
- SPSB4 (splA/ryanodine receptor domain and SOCS box containing 4): involved in, IEA

Further genes annotated to more specific terms (9):
PRKN, NOD2, LOC119877539, GABARAP, PTPN22, UBE2V1, BIRC2, KCTD10, LOC119868036
